TG(22:2(13Z,16Z)/20:0/20:5(5Z,8Z,11Z,14Z,17Z))
Homo sapiens, Harmonizome dataset HMDB Metabolites of Enzymes

Link: http://www.hmdb.ca/metabolites/HMDB54387
Set type: metabolite
Association: protein-metabolite associations by manual literature curation
Measurement: association by literature curation

Genes (34):
APOA1, APOA4, APOA5, APOB, APOC3, APOE, CD36, CEL, CES1, CETP, CPT1A, CPT1B, CPT2, DGAT1, DGAT2, LIPA, LIPC, LIPE, LIPF, LIPG, LPL, MGLL, MOGAT1, MOGAT2, MOGAT3,
MTTP, P4HB, PLB1, PNLIP, PNLIPRP1, PNLIPRP2, PNPLA3, PNPLA4, SLC27A1
